microRNA set: ETS1
Species: Homo sapiens
Database: miEAA, TransmiR Transcription factors precursor

microRNAs (672):
hsa-mir-499a, hsa-mir-1181, hsa-mir-6783, hsa-mir-6770-1, hsa-mir-1277, hsa-mir-5000, hsa-mir-1343, hsa-mir-1302-11, hsa-mir-10398, hsa-mir-4514, hsa-mir-103a-1, hsa-mir-4707, hsa-mir-6506, hsa-mir-1200, hsa-mir-3176, hsa-mir-641, hsa-mir-4513, hsa-mir-4441, hsa-mir-4730, hsa-mir-1285-1, hsa-mir-5571, hsa-mir-10397, hsa-mir-7162, hsa-mir-320e, hsa-mir-1292,
hsa-mir-935, hsa-mir-652, hsa-mir-212, hsa-mir-6511a-1, hsa-mir-6800, hsa-mir-16-2, hsa-mir-4516, hsa-mir-342, hsa-mir-137, hsa-mir-339, hsa-mir-1255b-2, hsa-mir-8075, hsa-mir-4688, hsa-mir-3928, hsa-mir-6798, hsa-mir-4644, hsa-mir-6732, hsa-mir-6878, hsa-mir-6856, hsa-mir-4315-2, hsa-mir-4690, hsa-mir-1322, hsa-mir-4777, hsa-mir-4677, hsa-mir-548s,
hsa-mir-3978, hsa-mir-6857, hsa-mir-568, hsa-mir-6726, hsa-mir-937, hsa-mir-101-2, hsa-mir-7705, hsa-mir-6501, hsa-mir-3151, hsa-mir-4751, hsa-mir-378d-2, hsa-mir-4723, hsa-mir-6752, hsa-mir-1302-2, hsa-mir-6782, hsa-mir-6820, hsa-mir-648, hsa-mir-3115, hsa-mir-6854, hsa-mir-4520-2, hsa-mir-19b-2, hsa-mir-548o-2, hsa-mir-1225, hsa-mir-6789, hsa-mir-9-3,
hsa-mir-3941, hsa-mir-4316, hsa-mir-625, hsa-mir-1539, hsa-mir-5703, hsa-mir-3124, hsa-mir-6514, hsa-mir-3913-2, hsa-mir-3181, hsa-mir-5684, hsa-mir-4698, hsa-mir-643, hsa-mir-6801, hsa-mir-10395, hsa-mir-3179-4, hsa-mir-6081, hsa-mir-7161, hsa-mir-4720, hsa-mir-4734, hsa-mir-1843, hsa-mir-623, hsa-mir-6750, hsa-mir-3137, hsa-mir-8055, hsa-mir-6831,
hsa-mir-640, hsa-mir-627, hsa-mir-7847, hsa-mir-1288, hsa-mir-4537, hsa-mir-30e, hsa-mir-18a, hsa-mir-4748, hsa-mir-4744, hsa-mir-324, hsa-mir-6837, hsa-mir-548aa-2, hsa-mir-141, hsa-mir-4536-2, hsa-mir-1304, hsa-mir-766, hsa-mir-569, hsa-mir-5188, hsa-mir-95, hsa-mir-3680-2, hsa-mir-6754, hsa-mir-6781, hsa-mir-6804, hsa-mir-3153, hsa-mir-5584,
hsa-mir-6802, hsa-mir-3126, hsa-mir-3648-2, hsa-mir-25, hsa-mir-4526, hsa-mir-6763, hsa-mir-4754, hsa-mir-3667, hsa-mir-182, hsa-mir-128-1, hsa-mir-6125, hsa-mir-6808, hsa-mir-6862-1, hsa-mir-1203, hsa-mir-96, hsa-mir-4727, hsa-mir-548j, hsa-mir-3916, hsa-mir-597, hsa-mir-620, hsa-mir-3680-1, hsa-mir-4706, hsa-mir-16-1, hsa-mir-1307, hsa-mir-4804,
hsa-mir-3198-1, hsa-mir-4479, hsa-mir-150, hsa-mir-3180-1, hsa-mir-4663, hsa-mir-6816, hsa-mir-6511b-1, hsa-mir-626, hsa-mir-6785, hsa-mir-9-1, hsa-mir-544b, hsa-mir-4726, hsa-mir-4667, hsa-mir-580, hsa-mir-4658, hsa-mir-621, hsa-mir-553, hsa-mir-3691, hsa-mir-5581, hsa-mir-548c, hsa-mir-659, hsa-mir-6882, hsa-mir-4449, hsa-mir-6889, hsa-mir-6512,
hsa-mir-4646, hsa-mir-3175, hsa-mir-4680, hsa-mir-593, hsa-mir-3654, hsa-mir-4657, hsa-mir-4440, hsa-mir-761, hsa-mir-4660, hsa-mir-6077, hsa-mir-93, hsa-mir-12130, hsa-mir-6819, hsa-mir-361, hsa-mir-423, hsa-mir-7114, hsa-mir-5194, hsa-mir-5704, hsa-mir-4425, hsa-mir-7850, hsa-mir-4733, hsa-mir-4681, hsa-mir-7974, hsa-mir-181c, hsa-mir-4781,
hsa-mir-4438, hsa-mir-646, hsa-mir-4666a, hsa-mir-30b, hsa-mir-7-1, hsa-mir-5088, hsa-mir-4533, hsa-mir-586, hsa-mir-6852, hsa-mir-548bb, hsa-mir-132, hsa-mir-192, hsa-mir-3140, hsa-mir-2278, hsa-mir-6865, hsa-mir-6892, hsa-mir-4534, hsa-mir-92a-1, hsa-mir-632, hsa-mir-6751, hsa-mir-4736, hsa-mir-345, hsa-mir-7-3, hsa-mir-6849, hsa-mir-6833,
hsa-mir-6842, hsa-mir-548a-3, hsa-mir-1273c, hsa-mir-548aw, hsa-mir-6862-2, hsa-mir-20a, hsa-mir-3184, hsa-mir-4448, hsa-mir-6764, hsa-mir-8077, hsa-mir-1291, hsa-mir-5692c-2, hsa-mir-3907, hsa-mir-4301, hsa-mir-7110, hsa-mir-3159, hsa-mir-320a, hsa-mir-140, hsa-mir-146b, hsa-mir-6894, hsa-mir-378a, hsa-mir-4538, hsa-mir-3912, hsa-mir-148b, hsa-mir-611,
hsa-mir-1302-4, hsa-mir-4530, hsa-mir-6505, hsa-mir-1914, hsa-mir-548e, hsa-mir-301a, hsa-mir-6799, hsa-mir-7108, hsa-mir-6759, hsa-mir-6738, hsa-mir-760, hsa-mir-6877, hsa-mir-153-1, hsa-mir-1302-10, hsa-mir-6079, hsa-mir-30c-1, hsa-mir-635, hsa-mir-6743, hsa-mir-4515, hsa-mir-7113, hsa-mir-4462, hsa-mir-6516, hsa-mir-4499, hsa-mir-5192, hsa-mir-6873,
hsa-mir-30d, hsa-mir-4999, hsa-mir-6839, hsa-mir-4420, hsa-mir-6124, hsa-mir-20b, hsa-mir-7854, hsa-mir-940, hsa-mir-4506, hsa-mir-943, hsa-mir-550a-1, hsa-mir-6719, hsa-mir-27b, hsa-mir-12127, hsa-mir-4508, hsa-mir-6133, hsa-mir-1247, hsa-mir-4762, hsa-mir-6805, hsa-mir-6796, hsa-mir-6812, hsa-mir-3162, hsa-mir-6835, hsa-mir-32, hsa-mir-1271,
hsa-mir-222, hsa-mir-6790, hsa-mir-2467, hsa-mir-4517, hsa-mir-3692, hsa-mir-4536-1, hsa-mir-6773, hsa-mir-548d-1, hsa-mir-3917, hsa-mir-5004, hsa-mir-548ag-2, hsa-mir-5090, hsa-mir-3143, hsa-mir-31, hsa-mir-4273, hsa-mir-4795, hsa-mir-1233-2, hsa-mir-3064, hsa-mir-4786, hsa-mir-4732, hsa-mir-601, hsa-mir-3142, hsa-mir-4647, hsa-mir-106a, hsa-mir-5006,
hsa-mir-301b, hsa-mir-4685, hsa-mir-4765, hsa-mir-1287, hsa-mir-6879, hsa-mir-6791, hsa-mir-378e, hsa-mir-616, hsa-mir-4435-2, hsa-mir-5047, hsa-mir-1915, hsa-mir-647, hsa-mir-619, hsa-mir-4782, hsa-mir-658, hsa-mir-3652, hsa-mir-3121, hsa-mir-363, hsa-mir-638, hsa-mir-548ar, hsa-mir-6786, hsa-mir-5690, hsa-mir-103a-2, hsa-mir-128-2, hsa-mir-6769b,
hsa-mir-636, hsa-mir-6757, hsa-mir-23b, hsa-mir-1278, hsa-mir-1538, hsa-mir-4676, hsa-mir-1180, hsa-mir-4695, hsa-mir-6727, hsa-mir-5094, hsa-mir-4466, hsa-mir-130a, hsa-mir-19a, hsa-mir-4437, hsa-mir-4507, hsa-mir-4480, hsa-mir-6508, hsa-mir-3139, hsa-mir-7106, hsa-mir-6749, hsa-mir-6832, hsa-mir-1233-1, hsa-mir-8073, hsa-mir-933, hsa-mir-6859-1,
hsa-mir-6769a, hsa-mir-454, hsa-mir-15b, hsa-mir-3678, hsa-mir-4738, hsa-mir-4771-2, hsa-mir-3675, hsa-mir-1249, hsa-mir-3177, hsa-mir-6733, hsa-mir-1825, hsa-mir-3670-3, hsa-mir-5706, hsa-mir-4457, hsa-mir-942, hsa-mir-4435-1, hsa-mir-6780b, hsa-mir-23a, hsa-mir-3163, hsa-mir-5787, hsa-mir-4518, hsa-mir-2909, hsa-mir-191, hsa-mir-3165, hsa-mir-4308,
hsa-mir-6767, hsa-mir-3926-1, hsa-mir-4522, hsa-mir-4453, hsa-mir-155, hsa-mir-3677, hsa-mir-4775, hsa-mir-4800, hsa-mir-2861, hsa-mir-4755, hsa-mir-6847, hsa-mir-4651, hsa-mir-5001, hsa-mir-4444-1, hsa-mir-4642, hsa-mir-6895, hsa-mir-2110, hsa-mir-505, hsa-mir-2682, hsa-mir-3146, hsa-mir-6840, hsa-mir-6776, hsa-mir-3655, hsa-mir-149, hsa-mir-126,
hsa-mir-4427, hsa-mir-3202-1, hsa-mir-6735, hsa-mir-10523, hsa-mir-3670-1, hsa-mir-628, hsa-mir-10394, hsa-mir-3662, hsa-mir-590, hsa-mir-4674, hsa-mir-320b-2, hsa-mir-6779, hsa-mir-1296, hsa-mir-6853, hsa-mir-12122, hsa-mir-6758, hsa-mir-3191, hsa-mir-6529, hsa-mir-5089, hsa-mir-183, hsa-mir-486-1, hsa-mir-644a, hsa-mir-1248, hsa-mir-6824, hsa-mir-8072,
hsa-mir-497, hsa-mir-3180-5, hsa-mir-637, hsa-mir-1302-5, hsa-mir-12119, hsa-mir-6838, hsa-mir-4424, hsa-mir-21, hsa-mir-1227, hsa-mir-6504, hsa-mir-661, hsa-mir-5190, hsa-mir-92a-2, hsa-mir-6826, hsa-mir-26a-2, hsa-mir-558, hsa-mir-4716, hsa-mir-1236, hsa-mir-4749, hsa-mir-4512, hsa-mir-5091, hsa-mir-6756, hsa-mir-6731, hsa-mir-4728, hsa-mir-6797,
hsa-mir-4434, hsa-mir-17, hsa-mir-186, hsa-mir-4498, hsa-mir-19b-1, hsa-mir-330, hsa-mir-6515, hsa-mir-6848, hsa-mir-4673, hsa-mir-576, hsa-mir-3160-1, hsa-mir-4753, hsa-mir-581, hsa-mir-6748, hsa-mir-1205, hsa-mir-1184-1, hsa-mir-548t, hsa-mir-3614, hsa-mir-7109, hsa-mir-3136, hsa-mir-5587, hsa-mir-4761, hsa-mir-185, hsa-mir-7111, hsa-mir-4258,
hsa-mir-24-2, hsa-mir-4757, hsa-mir-146a, hsa-mir-4659a, hsa-mir-1976, hsa-mir-4485, hsa-mir-5009, hsa-mir-6868, hsa-mir-6844, hsa-mir-612, hsa-mir-3134, hsa-mir-4645, hsa-mir-4785, hsa-mir-6834, hsa-mir-4639, hsa-mir-579, hsa-mir-12126, hsa-mir-3130-2, hsa-mir-6823, hsa-mir-2277, hsa-mir-6806, hsa-mir-663a, hsa-mir-1244-1, hsa-mir-24-1, hsa-mir-5697,
hsa-mir-1273h, hsa-mir-9-2, hsa-mir-6851, hsa-mir-6721, hsa-mir-3942, hsa-mir-3605, hsa-mir-4467, hsa-mir-22, hsa-let-7i, hsa-mir-5087, hsa-mir-6510, hsa-mir-6884, hsa-mir-3183, hsa-mir-144, hsa-mir-3649, hsa-mir-3150a, hsa-mir-484, hsa-mir-555, hsa-mir-1234, hsa-mir-6855, hsa-mir-5187, hsa-mir-3651, hsa-mir-1302-3, hsa-mir-6885, hsa-mir-4638,
hsa-mir-3179-1, hsa-mir-3180-2, hsa-mir-6728, hsa-mir-10396a, hsa-mir-548ac, hsa-mir-5698, hsa-mir-1268b, hsa-mir-142, hsa-mir-6803, hsa-mir-4295, hsa-mir-1281, hsa-mir-4521, hsa-mir-6869, hsa-mir-5193, hsa-mir-4687, hsa-mir-1226, hsa-mir-4743, hsa-mir-5585, hsa-mir-6793, hsa-mir-200c, hsa-mir-3670-2, hsa-mir-3198-2, hsa-mir-6874, hsa-mir-451a, hsa-mir-4539,
hsa-mir-6829, hsa-mir-9898, hsa-mir-6813, hsa-mir-106b, hsa-mir-130b, hsa-mir-762, hsa-mir-10399, hsa-mir-7152, hsa-mir-6850, hsa-mir-3611, hsa-mir-4784, hsa-mir-3609, hsa-mir-6880, hsa-mir-3186, hsa-mir-425, hsa-mir-18b, hsa-mir-6771, hsa-mir-6821, hsa-mir-630, hsa-mir-4779, hsa-mir-4326, hsa-mir-939, hsa-mir-4796, hsa-mir-365a, hsa-mir-92b,
hsa-mir-4655, hsa-mir-3610, hsa-mir-1301, hsa-mir-28, hsa-mir-3173, hsa-mir-4482, hsa-mir-6866, hsa-mir-6890, hsa-mir-3128, hsa-let-7g, hsa-mir-27a, hsa-mir-3135a, hsa-mir-12136, hsa-mir-3157, hsa-mir-3913-1, hsa-mir-195, hsa-mir-6859-3, hsa-mir-1908, hsa-mir-6740, hsa-mir-3960, hsa-mir-4745, hsa-mir-6741, hsa-mir-3620, hsa-mir-4750, hsa-mir-6766,
hsa-mir-7976, hsa-mir-4322, hsa-mir-6825, hsa-mir-4653, hsa-mir-589, hsa-mir-1183, hsa-mir-1909, hsa-mir-6787, hsa-mir-5695, hsa-mir-6815, hsa-mir-10392, hsa-mir-12129, hsa-mir-7112, hsa-mir-26b, hsa-mir-548al, hsa-mir-548u, hsa-mir-3684, hsa-mir-3199-2, hsa-mir-3613, hsa-mir-6876, hsa-mir-3192, hsa-mir-6742, hsa-mir-6739, hsa-mir-219a-1, hsa-mir-6871,
hsa-mir-4315-1, hsa-mir-6755, hsa-mir-4422, hsa-mir-664a, hsa-mir-3190, hsa-mir-1470, hsa-mir-1290, hsa-mir-4721, hsa-mir-4742, hsa-mir-4519, hsa-mir-6864, hsa-mir-6070, hsa-mir-4496, hsa-mir-6810, hsa-mir-877, hsa-mir-7851, hsa-mir-4691, hsa-mir-671, hsa-mir-7150, hsa-mir-562, hsa-mir-15a, hsa-mir-922
